Organism: Homo sapiens
Source: Harmonizome dataset CCLE Cell Line Gene CNV Profiles
Set type: cell line
Association: gene-cell line associations by copy number variation of gene across cell lines
Measurement: copy number variation by microarray

High copy number (17):
- THEMIS2 (thymocyte selection associated family member 2)
- HECTD2 (HECT domain E3 ubiquitin protein ligase 2)
- HECTD2-AS1 (HECTD2 antisense RNA 1)
- NCOA1 (nuclear receptor coactivator 1)
- CLMN (calmin)
- HHEX (hematopoietically expressed homeobox)
- IDE (insulin degrading enzyme)
- KIF11 (kinesin family member 11)
- MOB2 (MOB kinase activator 2)
- NUDT9P1 (nudix hydrolase 9 pseudogene 1)
- LINC00502 (long independently transcribed non-coding RNA 502)
- PCGF5 (polycomb group ring finger 5)
- PELI1 (pellino E3 ubiquitin protein ligase 1)
- FGFR1 (fibroblast growth factor receptor 1)
- NOL4 (nucleolar protein 4)
- LPA (lipoprotein(a))
- ESPNP (espin pseudogene)

Low copy number (226):
PRAMEF15, PRAMEF14, PRAMEF9, EPB41L4B, TLCD4, GGT7, LINC00593, PTBP2, CYP4F2, VCAM1, MIR553, LRRC39, GPR88, LINC01349, DBT, RTCA, DPYD-AS1, EXTL2, TRMT13, DPH5, MIR137, MIR2682, MIR5698, CDC14A, PLPPR4,
LRRTM2, SASS6, S1PR1, DNAJA1P5, SLC30A7, MIR137HG, BCAT1, SNX7, LOC729987, FRRS1, UBL4B, ALX3, SLC6A17, EPS8L3, GSTM3, GSTM5, SFTPA1, ADGRE1, PLPPR5, RBM15, FAM182A, RNPC3, ACTG1P4, AMY2B, STRIP1,
CSF1, AHCYL1, OLFM3, ABLIM1, PALMD, KCNA3, KCNA2, CYMP, LAMTOR5, PROK1, KCNA10, LOC440600, MYT1, ZNF697, HSD3B1, HAO2, CEPT1, DRAM2, LRIF1, CD53, AK5, UGT2B15, SLC16A4, CIMAP3, RHOC,
MOV10, TAFA3, PPM1J, CAPZA1, LOC643441, AKR7A2P1, SLC16A1, VAV3-AS1, PRMT6, PDE3A, MAB21L3, BCL2L15, AP4B1-AS1, PTPN22, PHTF1, EEIG2, HENMT1, ADAM30, NBPF7P, REG4, MIR320B1, ATP1A1, ATP1A1-AS1, NOTCH2, PRPF38B,
KCNC4, LOC100129620, LINC00622, HSD3B2, PHGDH, NRAS, CSDE1, SIKE1, TSHB, TSPAN2, CHI3L2, DENND2D, WARS2, MIR4256, CTTNBP2NL, AGL, GPSM2, RAP1A, INKA2-AS1, NHLH2, SLC22A15, RSBN1, DCLRE1B, HIPK1, AP4B1,
CD2, CD58, SPATA42, FNDC7, MIR197, GNAT2, MYBPHL, SCARNA2, PSMA5, CELSR2, PSRC1, TMEM167B, SARS1, TAF13, GNAI3, ATXN7L2, SYPL2, GPR61, CYB561D1, TRIM45, AMPD2, MIR942, TTF2, WDR77, OVGP1,
C1orf162, ATP5PB, LINC01160, TBX15, MAN1A2, VTCN1, DDX20, BCAS2, SYCP1, DENND2C, AMPD1, TRIM33, LOC100129138, WNT2B, ST7L, VANGL1, OSBPL5, MAGI3, ELAPOR1, CFAP276, SORT1, AMIGO1, INKA2, PGBP, CASQ2,
OLFML3, MAP1A, SYT6, CTNNA1, PTGFRN, NGF, TMEM178B, GSTM4, COL11A1, STXBP3, TWIST2, ERC1, TP53BP1, SPAG17, GDAP2, WDR3, KCND3, LRIG2, HMGCS2, HCP5, HCG26, CD101, TENT5C, ADORA3, MYRIP,
H3C3, H2BC3, PPIP5K1, MICA, CLCC1, SNX24, CKMT1B, CHIA, HSD3BP4, NBPF6, TMPRSS11E, CHIAP2, ZNF215, RMST, WDR47, SHISA9, DPYD, VAV3, NTNG1, LILRA3, PSG9, DCDC2, EXOC4, AKNAD1, CATSPER2,
SLC35A3

Set: SNUC4
cell line derived from large_intestine (Cancer Cell Line Encyclopedia)
